GO term: L-serine:pyruvate transaminase activity
Species: Homo sapiens
Database: Gene Ontology annotations
Description: Catalysis of the reaction: L-serine + pyruvate = 3-hydroxypyruvate + L-alanine.
Identifier: GO:0004760
Synonyms: L-serine-pyruvate transaminase activity; serine-pyruvate aminotransferase activity
Parent terms: is a L-alanine:oxo-acid transaminase activity
Aspect: molecular function
Evidence codes: IBA biological aspect of ancestor; IDA direct assay; IEA electronic annotation

Genes annotated directly (1):
- AGXT (alanine--glyoxylate aminotransferase): enables, IDA PMID:10347152; IEA; IBA
